# GNPTG

Organism: Homo sapiens
Source: Harmonizome dataset Pathway Commons Protein-Protein Interactions
Set type: interacting protein
Association: protein-protein associations from low-throughput or high-throughput protein-protein interaction data
Measurement: association by data aggregation

N-acetylglucosamine-1-phosphate transferase, gamma subunit. This gene encodes the gamma sunbunit of the N-acetylglucosamine-1-phosphotransferase complex. This hexameric complex, composed of alpha, beta and gamma subunits, catalyzes the first step in synthesis of a mannose 6-phosphate lysosomal recognition marker. This enzyme complex is necessary for targeting of lysosomal hydrolases to the lysosome. Mutations in the gene encoding the gamma subunit have been associated with mucolipidosis IIIC, also known as mucolipidosis III gamma.[provided by RefSeq, Feb 2010] (NCBI Entrez Gene Database, 84572)

Genes (6):
EFEMP2, GNPTAB, NRF1, SRPK1, UBC, UPF1

Link: http://www.ncbi.nlm.nih.gov/gene/84572
